# ERK5 cascade

Organism: Homo sapiens
Source: Gene Ontology annotations
Aspect: biological process
Evidence codes: IEA electronic annotation

A MAPK cascade containing at least the ERK5 MAP kinase (MAPK7; also called BMK1). It starts with the activation of a MAP3K, and the consecutive activation of a MPK2K and of ERK5. The cascade can also contain an additional tier: the upstream MAP4K. The kinases in each tier phosphorylate and activate the kinases in the downstream tier. The ERK5 cascade is activated by stress, mitogens, and by G protein-coupled receptors, and results in cellular responses such as cell growth, cell differentiation and development.

Genes annotated directly (1):
- MAP2K5 (mitogen-activated protein kinase kinase 5): involved in, IEA

Identifier: GO:0070375
Synonyms: big MAP kinase signaling cascade; BMK cascade; BMK signaling pathway; BMK signalling pathway; BMK1 cascade; ERK5 signaling pathway
Parent terms: is a MAPK cascade
